miR-26a
Homo sapiens, LncTarD

Negatively regulated targets (1):
- MEG3 (maternally expressed 3): Hepatocellular carcinoma, DNA methylation, cell proliferation(-);cell invasion(-); Tongue squamous cell carcinoma, DNA methylation, cell proliferation(-);cell cycle(-);apoptosis process(+); PMID 28440439, 25537514, 24343426
